# sox2 (SRY-box transcription factor 2)

Organism: Danio rerio
Source: TFLink, small- and large-scale evidence

Targets (484):
pabpc1l, sp5a, snap29, b3gnt2b, pax3b, cdc45, lrwd1, efr3ba, tnfaip3, kcnj1b, neurod6a, cyp2x6, cotl1, gramd1c, hnrnpk, eve1, lysmd1, copa, larp4b, slc60a1b, hdac9b, ccdc160, cbr4, her12, ndr1,
slc3a2b, fanci, snx10a, acvr1ba, si:zfos-943e10.1, kidins220b, ponzr5, fibpa, tnnt3b, si:ch211-170d8.2, ier5, xpo1b, hccsa.1, cirbpb, ved, rad54b, asb5b, shda, nfatc2ip, nid1b, -, pmm2, efemp2b, dbn1, tle3a,
tns3.2, apoeb, znf143b, add3b, gramd1ba, znf1043, cnn2, hist1h2a3, glrx2, magoh, macc1, plpp3, sp5l, klhl36, eif4ebp3l, pde4d, tfpi2, gsnb, nab1b, nacc1a, srebf2, igl4v10, ufd1l, cyp26a1, terf2ip,
klf3, ttll12, eef1a1l1, lin28ab, hist1h2a5, xiap, abhd6a, zranb2, csmd2, si:ch211-137a8.4, nrde2, skor1b, scarb2a, eya1, phc3b, necap1, ctr9, naglu, ugt1b7, foxd3, lhfpl4b, homeza, trim33l, kif1b, hes6,
mcm3l, mmd, ralgdsa, e2f7, hmga1a, tpk2, sox19a, chl1b, samd14, foxb1a, si:dkeyp-98a7.1, tdg.1, sept2, aadacl4, cdca7a, si:ch211-106f21.1, ikzf2, nfyba, foxc1a, slc43a1a, si:dkey-111k8.2, asxl1, ccnd1, pgrmc1, nova1,
sorbs2b, her13, si:dkey-244a7.1, srrm4, cfap68, znf1063, nkx2-9, si:ch211-196c10.15, slc10a7, her7, pqbp1, ptbp1b, ddias, rhov, ociad1, hmgb1a, epn2, puf60b, tmem186, prickle2b, ddit4, foxi1, neurog1, si:dkey-68o6.5, ano9a,
wnt8a, aspg, foxa2, cited4b, smurf1, micall2a, pin4, si:zfos-223e1.2, tmem39b, slc7a3b, septin12, elp5, ampd2b, rac1a, aspm, her5, pald1a, si:ch211-249o11.5, zdhhc9, odf2b, si:dkeyp-2e4.6, chaf1b, si:dkey-261m9.19, tbc1d10c, klf17,
exoc3, aifm4, pcdh18b, kif26ab, ybx1, vcana, plch1, atg13, myt1a, hells, zfhx3a, znf800a, ppp1r3g, erbb2, asb11, si:ch211-191a24.4, si:ch211-71m22.5, larp6b, si:dkey-10f21.4, rgs12a, si:dkey-79d12.5, si:dkey-33c12.4, pou5f3, cdc25b, bif1.1,
insb, zcchc10, yme1l1a, bmper, h2az2b, sox3, calm1a;calm1b;calm2a;calm2b;calm3a;calm3b, gde1, ubr7, plekhn1, dnajc4, rnf26, si:dkey-56m19.5, si:ch211-225b10.3, sptlc3, trps1, csnk1da, men1, tdgf1, spdl1, tpbg1b, acaa2, LOC554876, siah1, snw1,
cxxc5b, znf770, igf2a, vox, frzb, slc25a55a, alkbh8, ighmbp2, nr6a1a, sfrp5, gadd45ga, kifl, rab34b, ventx, crygm2d14, shld2, zp3e, ldha, pappab, tlcd5a, faimb, gdpd2, ical1, hdac1, kazald2,
epha2a, marcksl1b, slain1a, vps13c, e2f2, rmi1, paics, znf1004, spred3, ctnnb1, ptrh2, tbxta, si:ch211-191i18.2, polq, dlc, hist1h2a2, znf1108, si:ch211-220f16.2, clcc1, cldnd1b, cyp2p7, phox2bb, cycsa, mapk12b, hist1h4l,
otx2b, creld2, si:dkey-87o1.2, kcnj10a, dlg2, bzw1a, hnrnpca, ss18, tp63, ndnl2, snai1a, six3a, ctbp1, mixl1, dbx1a, evi5b, vwf, hsd3b2, asap2a, tfap2a, ctsc, si:ch211-197h24.8, notch2, bahd1, abcf2a,
fbxo5, pck2, phox2a, dpysl3, yes1, arhgap21a, drg2, inpp5b, si:ch73-138e16.5, syt1a, inka2, rab11fip1a, slc7a3a, pde4dip, axin2, dnaja1, ccnf, cd9b, drc11, midn, syne2a, top2a, LOC100535338, myo15ab, atosb,
lin28aa, ggnbp2, rps7, si:dkey-30e9.6, serhl, npm1a, si:dkey-34f9.3, ptmaa, grxcr1b, ppp1r3cb, hoxb1a, abca1b, ovol1b, scube2, pnx, grhl3, wnt8b, cdc6, hadh, si:ch73-141c7.1, rasd2a, gch1, foxp2, si:dkeyp-84f3.9, acot9.2,
ppfibp2b, kirrel2, trappc5, rrp9, zc3h12b, mbd3b, hes3, smarcb1b, frem1b, nrarpb, znf1099, agk, efna1a, cdh2, cog5, ccdc9, si:ch211-191d2.2, si:dkey-286j15.3, dynlt5, cars1, crot, hectd1, zbtb10, lhfpl2b, si:ch211-191i18.4,
zmp:0000000729, celsr1a, cxcr4a, lrrc58b, LOC101884800, znf638, znf1061, si:dkeyp-55f12.3, arl5c, hoxd4a, hbp1, eef1e1, eef2a.1, si:ch211-222l21.1, si:ch211-212k18.5, ppp1r3ca, si:dkey-16p21.8, si:dkey-149m13.5, picalmb, si:dkey-21c1.8, fzd7a, slc38a4, pax3a, si:ch211-113a14.19, acvr2aa,
tgif1, dnase1l4.2, zmynd8, gtf2h5, si:ch211-288g17.3, ctdspl3, im:7138239, prc1a, dvl3a, sox2, sesn1, mplkip, nudt12, si:ch211-197h24.6, gdf3, oaz1b, acp6, elavl1a, adgrf8, ccdc92ba, ghrhra, zic4, arhgef7a, inavaa, bambia,
ctnna1, lfng, col9a3, tjp2a, scnm1, znf668, sobpa, vgll3, fezf2, tbl1x, rtn1a, her8a, gata2a, dmrt3a, mllt10, fbp1b, polg, srgap2, sp8b, ark2ca, chst10, lhx5, pim1, noto, six3b,
ccdc80l1, sap130a, nrarpa, agrn, abhd14b, LOC103911751, arl16, znf1020, ssuh2rs1, dla, adoa, gadd45gb.1, crb1, tdrd1, shisa2a, epha2b, unc5b, tiam1b, kmt5c, ern1, znf1065, dus2, keap1a, jph3a, dus4l,
pex19, gpr22a, foxd5, cyp2y3, bmp7a, mycla, fzd7b, gabrp, add3a
